Set: sulfate assimilation
Species: Homo sapiens
Database: Harmonizome dataset GO Biological Process Annotations 2015
Description: The pathways by which inorganic sulfate is processed and incorporated into sulfated compounds. (Gene Ontology, GO_0000103)
Link: http://amigo.geneontology.org/amigo/term/GO:0000103
Set type: biological process

Genes (8):
- PAPSS1 (3'-phosphoadenosine 5'-phosphosulfate synthase 1)
- PAPSS2 (3'-phosphoadenosine 5'-phosphosulfate synthase 2)
- SULT2B1 (sulfotransferase family 2B member 1)
- TXN (thioredoxin)
- TXN2 (thioredoxin 2)
- TXNDC2 (thioredoxin domain containing 2)
- TXNDC8 (thioredoxin domain containing 8)
- TXNL1 (thioredoxin like 1)
